# regulation of phosphoprotein phosphatase activity (GO:0043666)

Organism: Caenorhabditis elegans
Source: WormEnrichr library GO Biological Process GeneRIF
Set type: genes linked to the term through PubMed papers that mention both

Genes (21):
gmeb-1, gsp-1, ces-1, tax-6, pbo-1, unc-89, cdc-14, zen-4, scpl-1, tra-1, ssup-72, gsp-2, cul-2, crtc-1, cdc-25.1, cdc-25.2, pph-5, lin-23, nhx-2, hsp-90, crh-1
